abnormal gallbladder epithelium morphology
Mus musculus, Mouse Genome Informatics, Mammalian Phenotype annotations of single-gene genotypes

any structural anomaly of the simple columnar epithelial lining of the gall bladder

Identifier: MP:0009492
Synonyms: abnormal gall bladder epithelium morphology
Parent terms: is a abnormal gallbladder morphology

Genes whose perturbation gives this phenotype (3):
- Pou2af2 (POU domain, class 2, associating factor 2): Pou2af2<em1Crva>/Pou2af2<em1Crva> PMID:35576971
- Sik3 (SIK family kinase 3): Sik3<tm1Htake>/Sik3<tm1Htake> PMID:22662228
- Sox17 (SRY (sex determining region Y)-box 17): Sox17<tm1Ysk>/Sox17<+> PMID:23293295
